GO term: ATP-dependent FeS chaperone activity
Species: Escherichia coli K-12
Database: Gene Ontology annotations
Description: Binding to and delivering metal ions to a target protein, driven by ATP hydrolysis.
Identifier: GO:0140663
Synonyms: ATP-dependent FeS carrier activity
Parent terms: is a metallochaperone activity; is a ATP-dependent activity
Aspect: molecular function
Evidence codes: IEA electronic annotation

Genes annotated directly (1):
- mrp (P-loop NTPase family protein Mrp): enables, IEA
